# WNT11

Organism: Homo sapiens
Source: miEAA, miRTarBase mature

microRNAs (4):
hsa-miR-6083, hsa-miR-5011-5p, hsa-miR-5580-3p, hsa-miR-190a-3p
